# Precocious exfoliation of primary tooth

Organism: Homo sapiens
Source: DisGeNET, all sources
Class: Finding

Score 0.1 to 0.3 (20):
ALPL, C1R, C1S, CTSC, CLCN7, COL3A1, GJA1, PRKD1, TRAF6, VDR, TNFSF11, FIG4, TCIRG1, EDAR, SNX10, FERMT1, VAC14, WNT10A, KDF1, EDARADD

UMLS: C0266052
